Organism: Homo sapiens
Source: Harmonizome
Protein domains predicted for gene products based on sequence similarity to known domain signatures

Myelin and lymphocyte (MAL) protein: CMTM8, MAL, MAL2, MALL, PLLP
DNA topoisomerase, type IA: TOP3A, TOP3B
Potassium channel, inwardly rectifying, Kir6.2: KCNJ11
Fibroblast growth factor 2: FGF2
14kDa phosphohistidine phosphatase: PHPT1
Potassium channel, voltage dependent, Kv2: KCNB1, KCNB2
Molecular chaperone regulator BAG-1: BAG1
Flavinator of succinate dehydrogenase: SDHAF2
Canalicular multispecific organic anion transporter 1: ABCC2
Deoxynucleoside kinase: DCK, DGUOK, NDUFA10, TK2
Keratin-associated protein 7: KRTAP7-1
Dual specificity protein phosphatase CDC14A: CDC14A
V-D-J recombination activating protein 2: RAG2
Peptidase S8 propeptide/proteinase inhibitor I9: PCSK9
RIO kinase, conserved site: RIOK1, RIOK2, RIOK3
Glycoside hydrolase, clan GH-D: GLA, NAGA
Ependymin, conserved site: EPDR1
Atypical dual specificity phosphatase, subfamily A: DUSP29, DUSP13B, DUSP26, STYXL2, DUSP3
TNF receptor-associated factor 3: TRAF3
Potassium channel, voltage-dependent, ELK: KCNH3, KCNH4, KCNH8
Uncharacterised conserved protein UCP038083, PDZ: GIPC1, GIPC2, GIPC3
Cysteine-rich secretory protein: CRISP1, CRISP2, CRISP3
Joubert syndrome-associated protein: CPLANE1
von Willebrand factor: VWF
Potassium channel, inwardly rectifying, Kir3.4: KCNJ5
GPI transamidase component PIG-T: PIGT
Phosphoglycerate kinase: PGK1, PGK2
Wnt-7 protein: WNT7A, WNT7B
Tumour necrosis factor receptor 12: TNFRSF12A
Melanoma-associated antigen 2/12: MAGEA12, MAGEA2B

Collection: InterPro Predicted Protein Domain Annotations
